GO term: 1,4-dihydroxy-2-naphthoyl-CoA thioesterase activity
Species: Arabidopsis thaliana
Database: Gene Ontology annotations
Description: Catalysis of the reaction 1,4-dihydroxy-2-naphthoyl-CoA + H2O = 1,4-dihydroxy-2-naphthoate + CoA + H+.
Identifier: GO:0061522
Parent terms: is a acyl-CoA hydrolase activity
Aspect: molecular function
Evidence codes: IBA biological aspect of ancestor

Genes annotated directly (2):
- DHNAT2 (Thioesterase superfamily protein): enables, IBA
- DHNAT1 (Thioesterase superfamily protein): enables, IBA
